Organism: Homo sapiens
Source: Harmonizome dataset GO Biological Process Annotations 2025
Set type: biological process
Association: gene-biological process associations from curated gene annotations
Measurement: association by literature curation

Genes (24):
ABCB7 BOLA1 BOLA2B BOLA3 CIAO1 CIAO3 CIAPIN1 FDX2 FXN GLRX3 GLRX5 HSCB HSPA9 IBA57 ISCA1 ISCA2 ISCU LYRM4 NDOR1 NDUFAB1 NFS1 NFU1 NUBP2 NUBPL

Set: iron-sulfur cluster assembly
The incorporation of iron and exogenous sulfur into a metallo-sulfur cluster. (Gene Ontology, GO_0016226)
Link: http://amigo.geneontology.org/amigo/term/GO:0016226
